Gene set: PMC3806867-pone.0077232.s004.xlsx-VENNTURE Gene List DOWN-30
Species: Homo sapiens
Database: Enrichr library Rummagene signatures
Study: PMC3806867
Set type: gene sets mined from supplementary tables of open-access papers
Resource: https://rummagene.com/

Labelled down (44):
- AURKB (aurora kinase B)
- BOP1 (BOP1 ribosomal biogenesis factor)
- BRI3BP (BRI3 binding protein)
- BYSL (bystin like)
- CENPM (centromere protein M)
- CLPP (caseinolytic mitochondrial matrix peptidase proteolytic subunit)
- DDX39A (DExD-box helicase 39A)
- DEF8 (differentially expressed in FDCP 8 homolog)
- EXOSC5 (exosome component 5)
- FJX1 (four-jointed box kinase 1)
- FOXM1 (forkhead box M1)
- GAL (galanin and GMAP prepropeptide)
- IFRD2 (interferon related developmental regulator 2)
- IPO4 (importin 4)
- MICA (MHC class I polypeptide-related sequence A)
- MICB (MHC class I polypeptide-related sequence B)
- MRPL11 (mitochondrial ribosomal protein L11)
- MRPL2 (mitochondrial ribosomal protein L2)
- MRPS18B (mitochondrial ribosomal protein S18B)
- MRPS24 (mitochondrial ribosomal protein S24)
- MYO19 (myosin XIX)
- NPM3 (nucleophosmin/nucleoplasmin 3)
- NUDT1 (nudix hydrolase 1)
- PA2G4 (proliferation-associated 2G4)
- PDCD2L (programmed cell death 2 like)
- PLK1 (polo like kinase 1)
- PLP2 (proteolipid protein 2)
- PRMT1 (protein arginine methyltransferase 1)
- PXMP2 (peroxisomal membrane protein 2)
- RPS15 (ribosomal protein S15)
- RPS21 (ribosomal protein S21)
- RUVBL2 (RuvB like AAA ATPase 2)
- S100A13 (S100 calcium binding protein A13)
- SIVA1 (SIVA1 apoptosis inducing factor)
- SLC19A1 (solute carrier family 19 member 1)
- SNRPB (small nuclear ribonucleoprotein polypeptides B and B1)
- SRM (spermidine synthase)
- TK1 (thymidine kinase 1)
- TLCD3A (TLC domain containing 3A)
- TMEM39B (transmembrane protein 39B)
- TRIM28 (tripartite motif containing 28)
- TTLL12 (tubulin tyrosine ligase like 12)
- TUBA1A (tubulin alpha 1a)
- WDR74 (WD repeat domain 74)
